Organism: Gallus gallus
Source: Gene Ontology annotations
Aspect: cellular component
Evidence codes: IEA electronic annotation

Genes annotated directly (2):
- GMPPA: part of, IEA
- GMPPB: part of, IEA

GO term: GDP-mannose pyrophosphorylase complex
A protein complex capable of catalyzing the reaction of GTP and mannose-1-phosphate to form GDP-mannose. The complex is a homodimer in most bacteria and a heterodimer in most eukaryotes. In humans, it is composed of a catalytic beta subunit (GMPPB) and a regulatory alpha subunit (GMPPA).
Identifier: GO:0120508
Synonyms: GMPPA-GMPPB complex
Parent terms: is a transferase complex, transferring phosphorus-containing groups
